inferior cerebellar peduncle
Mus musculus, Alliance of Genome Resources curated wild-type expression

Identifier: EMAPA:36897
Parent terms: is a cerebellar peduncle
Aspect: anatomical structure

Genes expressed here (1):
- Ptprd (protein tyrosine phosphatase receptor type D): (TS28, immunohistochemistry) PMID:27026654
